# Congenital Lactic Acidosis

Organism: Homo sapiens
Source: PathWhiz, Enrichment Map gene sets

Genes (21):
IDH3G, IDH3B, PDHA1, MDH1, PC, DLST, SDHB, SDHD, DLAT, DLD, PDHB, SDHC, MPC1, SUCLG2, SDHA, IDH3A, DHTKD1, FH, ACO2, SUCLG1, CS

Identifier: PW000522
